# primary autosomal recessive microcephaly 5

Organism: Xenopus laevis
Source: Alliance of Genome Resources disease annotations
Evidence codes: IEA electronic annotation

A primary autosomal recessive microcephaly that has material basis in homozygous or compound heterozygous mutation in the ASPM gene on chromosome 1q31.

Associated genes (1):
- aspm.L (abnormal spindle microtubule assembly L homeolog): implicated via orthology, IEA based on ASPM (Hsa)

Identifier: DOID:0070280
Synonyms: MCPH5
Parent terms: is a autosomal recessive primary microcephaly
